# Pseudarthrosis

Organism: Homo sapiens
Source: Rat Genome Database disease ontology annotations
Evidence codes: IAGP association of genotype and phenotype; ISO sequence orthology

A pathologic entity characterized by deossification of a weight-bearing long bone, followed by bending and pathologic fracture, with inability to form normal BONY CALLUS leading to existence of the 'false joint' that gives the condition its name. (Dorland, 27th ed)

Genes annotated directly (3):
- INPP5E (inositol polyphosphate-5-phosphatase E): IAGP from ClinVar PMID:15786477
- NF1 (neurofibromin 1): ISO PMID:8820972
- TNFRSF13B (TNF receptor superfamily member 13B): IAGP from ClinVar PMID:16007086

Further genes annotated to more specific terms (1):
MET

Identifier: DOID:9007769
Synonyms: Pseudarthroses; Pseudoarthroses; Pseudoarthrosis
Parent terms: is a Ununited Fractures
Child terms with annotated genes: Osteofibrous Dysplasia (1)
